# polyprenol biosynthetic process

Organism: Bos taurus
Source: Gene Ontology annotations
Aspect: biological process
Evidence codes: IBA biological aspect of ancestor

The chemical reactions and pathways resulting in the formation of polyprenols, prenols with more than 4 isoprenoid residues, which may be all-trans, or a mixture of cis and trans.

Genes annotated directly (1):
- DHDDS (dehydrodolichyl diphosphate synthase subunit): involved in, IBA

Identifier: GO:0016094
Synonyms: polyprenol anabolism; polyprenol biosynthesis; polyprenol formation; polyprenol synthesis
Parent terms: is a isoprenoid biosynthetic process; is a polyprenol metabolic process; is a alcohol biosynthetic process
